# ZBTB8OS

Organism: Homo sapiens
Source: miEAA, miRTarBase mature

microRNAs (28):
hsa-miR-6884-5p, hsa-miR-4458, hsa-let-7d-5p, hsa-miR-6771-3p, hsa-let-7c-5p, hsa-miR-25-3p, hsa-let-7f-5p, hsa-miR-4744, hsa-miR-340-3p, hsa-let-7b-5p, hsa-miR-4500, hsa-let-7g-5p, hsa-miR-98-5p, hsa-miR-485-5p, hsa-let-7i-5p, hsa-miR-7162-3p, hsa-miR-665, hsa-miR-6746-5p, hsa-miR-4478, hsa-miR-202-3p, hsa-miR-6888-5p, hsa-let-7a-5p, hsa-miR-6827-3p, hsa-miR-6771-5p, hsa-let-7e-5p,
hsa-miR-4684-5p, hsa-miR-3929, hsa-miR-7160-5p
